Organism: Dictyostelium discoideum
Source: Gene Ontology annotations
Aspect: cellular component
Evidence codes: IDA direct assay; IEA electronic annotation

Genes annotated directly (3):
- mlcB (myoB light chain): part of, IDA PMID:16415352
- myoD: part of, IDA PMID:12826013; IEA
- myoB: part of, IDA PMID:18089562; IEA

GO term: myosin I complex
A myosin complex containing a class I myosin heavy chain and associated light chains; myosin I heavy chains are single-headed, possess tails of various lengths, and do not self-associate into bipolar filaments; myosin I complexes are involved in diverse processes related to membrane traffic and cell movement.
Identifier: GO:0045160
Parent terms: is a unconventional myosin complex
